# PMC6121884 F3

Organism: Homo sapiens
Source: Enrichr library PFOCR Pathways 2023
Set type: genes read from a pathway figure of a published paper
Resource: https://pfocr.wikipathways.org/

Genes (9):
ATG13, CDK5, DISC1, ERBB4, MTOR, NRG1, TSC1, TSC2, ULK1

Study: PMC6121884
